# histone modification

Organism: Homo sapiens
Source: miEAA, miRPathDB GO Biological process mature

microRNAs (61):
hsa-miR-6789-5p, hsa-miR-218-5p, hsa-miR-195-5p, hsa-miR-615-3p, hsa-miR-4447, hsa-miR-708-5p, hsa-miR-181c-5p, hsa-miR-193b-3p, hsa-miR-6825-5p, hsa-miR-4472, hsa-miR-149-5p, hsa-miR-29a-3p, hsa-miR-574-3p, hsa-miR-424-5p, hsa-miR-16-5p, hsa-miR-30d-5p, hsa-miR-675-5p, hsa-miR-125b-5p, hsa-miR-19a-3p, hsa-let-7b-5p, hsa-miR-27b-3p, hsa-let-7a-5p, hsa-miR-92a-3p, hsa-miR-200a-3p, hsa-miR-29b-3p,
hsa-miR-19b-3p, hsa-miR-30e-5p, hsa-miR-223-3p, hsa-miR-146a-5p, hsa-miR-663a, hsa-miR-212-3p, hsa-miR-30c-5p, hsa-miR-22-3p, hsa-miR-26a-5p, hsa-miR-30b-5p, hsa-miR-6838-5p, hsa-miR-3939, hsa-let-7c-5p, hsa-miR-497-5p, hsa-miR-27a-3p, hsa-miR-186-5p, hsa-miR-15b-5p, hsa-miR-181a-5p, hsa-miR-181d-5p, hsa-miR-452-5p, hsa-miR-29c-3p, hsa-miR-342-5p, hsa-miR-155-5p, hsa-miR-34a-5p, hsa-miR-484,
hsa-miR-128-1-5p, hsa-miR-214-3p, hsa-miR-181b-5p, hsa-miR-17-5p, hsa-miR-15a-5p, hsa-miR-9-5p, hsa-miR-1296-3p, hsa-miR-21-5p, hsa-miR-30a-5p, hsa-miR-200b-3p, hsa-miR-200c-3p
